Organism: Arabidopsis thaliana
Source: Gene Ontology annotations
Aspect: molecular function
Evidence codes: IBA biological aspect of ancestor

Genes annotated directly (2):
- MTM1: enables, IBA
- MTM2 (Myotubularin-like phosphatases II superfamily): enables, IBA

Further genes annotated to more specific terms (6):
- AT1G17340 (Phosphoinositide phosphatase family protein)
- AT5G20840 (Phosphoinositide phosphatase family protein)
- AT3G14205 (Phosphoinositide phosphatase family protein)
- ATSAC1 (Phosphoinositide phosphatase family protein)
- 5PTASE11 (inositol polyphosphate 5-phosphatase 11)
- AT3G43220 (Phosphoinositide phosphatase family protein)

GO term: phosphatidylinositol-3,5-bisphosphate phosphatase activity
Catalysis of the reaction: 1-phosphatidyl-1D-myo-inositol 3,5-bisphosphate + H2O = 1-phosphatidyl-1D-myo-inositol phosphate + phosphate.
Identifier: GO:0106018
Parent terms: is a phosphatidylinositol bisphosphate phosphatase activity
Child terms with annotated genes: phosphatidylinositol-3,5-bisphosphate 5-phosphatase activity (6); phosphatidylinositol-3,5-bisphosphate 3-phosphatase activity (2)
